Organism: Candida albicans SC5314
Source: Gene Ontology annotations
Aspect: biological process
Evidence codes: IBA biological aspect of ancestor; ISO sequence orthology

Genes annotated directly (2):
- PEX19 (Pex19p): acts upstream of or within, ISO PMID:16978390 | involved in, IBA
- PEX3 (Pex3p): acts upstream of or within, ISO PMID:16978390 | involved in, IBA

GO term: protein import into peroxisome membrane
The targeting of proteins into the peroxisomal membrane. The process is not well understood, but both signals and mechanism differ from those involved in peroxisomal matrix protein import.
Identifier: GO:0045046
Synonyms: peroxisome membrane protein import; protein transport into peroxisome membrane
Parent terms: is a intracellular protein transport; is a peroxisomal membrane transport; is a protein localization to membrane; is a protein localization to peroxisome; is a establishment of protein localization to peroxisome; is a establishment of protein localization to membrane
